Organism: Homo sapiens
Source: miEAA, NPInter mature

microRNAs (33):
hsa-miR-15b-5p, hsa-miR-497-3p, hsa-miR-502-5p, hsa-miR-495-3p, hsa-miR-381-3p, hsa-miR-30b-3p, hsa-miR-221-3p, hsa-miR-501-3p, hsa-miR-29b-2-5p, hsa-miR-708-3p, hsa-miR-340-5p, hsa-miR-5688, hsa-miR-190b-5p, hsa-miR-154-3p, hsa-miR-195-3p, hsa-miR-139-3p, hsa-miR-506-3p, hsa-miR-379-3p, hsa-miR-424-5p, hsa-miR-29a-5p, hsa-miR-503-3p, hsa-miR-6835-3p, hsa-miR-7-2-3p, hsa-miR-410-3p, hsa-miR-103a-2-5p,
hsa-miR-376c-3p, hsa-miR-300, hsa-miR-494-3p, hsa-miR-361-3p, hsa-miR-190a-5p, hsa-miR-335-3p, hsa-miR-487a-3p, hsa-miR-16-1-3p

microRNA set: NONHSAG026659
